Organism: Homo sapiens
Source: miEAA, miRTarBase mature

microRNAs (4):
hsa-miR-570-3p, hsa-miR-5585-3p, hsa-miR-335-5p, hsa-miR-3121-5p

microRNA set: RBMY1D
